# GOCC_EXCITATORY_SYNAPSE

Organism: Homo sapiens
Source: MSigDB 2026.2.Hs, GO cellular component

excitatory synapse

Members (67):
NLGN1, GPM6A, CNTN6, SLC17A8, ADGRB3, CBLN3, SRPX2, C1QL2, UNC13C, NLGN2, NLGN3, SLC16A7, P2RX6, CADPS2, SORT1, TMEM240, SYP, CALB2, GNAO1, NLGN4Y, SUSD4, NETO1, C1QL1, CTNNA2, DLG4,
SLC17A6, SLC6A9, EIF4E, CACNG3, LRRTM2, BAIAP2, KCNJ9, ITGA3, NLGN4X, SHANK1, GIT1, GRID2, SPTBN2, SYT11, SYT1, KCNJ3, CBLN1, GRIA1, YWHAH, SYNDIG1, ATP2B3, GRIN1, BSN, PPP3R1, PLXNC1,
GNB5, CADM3, FGFR2, ELFN1, AKAP5, CYFIP1, SLC17A7, ITGB1, GRIA2, PALLD, SHISA6, GRID2IP, GRN, PLXNA4, FMR1, CHD4, ADCY8

Exact source: GO:0060076
